Organism: Homo sapiens
Source: Harmonizome dataset COMPARTMENTS Curated Protein Localization Evidence Scores 2025
Set type: cellular component
Association: protein-cellular component associations by integrating evidence from manual literature curation
Measurement: association by literature curation

Genes (4):
- POLD1 (DNA polymerase delta 1, catalytic subunit)
- POLD2 (DNA polymerase delta 2, accessory subunit)
- POLD3 (DNA polymerase delta 3, accessory subunit)
- POLD4 (DNA polymerase delta 4, accessory subunit)

Gene set: Delta DNA polymerase complex
A multimeric DNA polymerase enzyme complex which differs in composition amongst species; in humans it is a heterotetramer of four subunits of approximately 125, 50, 68 and 12kDa, while in S. cerevisiae, it has three different subunits which form a heterotrimer, and the active enzyme is a dimer of this heterotrimer. Functions in DNA replication, mismatch repair and excision repair. (Gene Ontology, GO_0043625)
Link: http://amigo.geneontology.org/amigo/term/GO:0043625
